HELENALIN
Homo sapiens, DSigDB

Evidence: ChEMBL activity

Targets (9):
- NFE2L2 (NFE2 like bZIP transcription factor 2): Potency 3662.6 nM
- GPR55 (G protein-coupled receptor 55): IC50 2642.28 nM
- EHMT2 (euchromatic histone lysine methyltransferase 2): Potency 11220.2 nM
- AGTR1 (angiotensin II receptor type 1): IC50 18639.0 nM
- HTT (huntingtin): Potency 2238.7 nM
- XBP1 (X-box binding protein 1): IC50 2430.0 nM
- ATAD5 (ATPase family AAA domain containing 5): Potency 4107.8 nM
- MDM2 (MDM2 proto-oncogene): EC50 420.0 nM
- MAPT (microtubule associated protein tau): Potency 8912.5 nM; Potency 3981.1 nM; Potency 3548.1 nM
